Organism: Homo sapiens
Source: Rat Genome Database disease ontology annotations
Evidence codes: IAGP association of genotype and phenotype

Genes annotated directly (1):
- SPAG1 (sperm associated antigen 1): IAGP from ClinVar; IAGP from OMIM; IAGP from ClinVar PMID:16199547; 5 more

Disease: primary ciliary dyskinesia 28
A primary ciliary dyskinesia that is characterized by autosomal recessive inheritance with outer and inner dynein arm defect, recurrent upper and lower airway disease, bronchiectasis, and decreased fertility and has material basis in homozygous or compound heterozygous mutation in the SPAG1 gene on chromosome 8q22.
Identifier: DOID:0110607
Synonyms: CILD28; primary ciliary dyskinesia 28 with or without situs inversus; SPAG1-RELATED DISORDERS
Parent terms: is a primary ciliary dyskinesia
